GO term: positive regulation of protein localization to membrane
Species: Saccharomyces cerevisiae S288C
Database: Gene Ontology annotations
Description: Any process that activates or increases the frequency, rate or extent of protein localization to membrane.
Identifier: GO:1905477
Synonyms: positive regulation of protein localisation in membrane; positive regulation of protein localization in membrane; up regulation of protein localisation in membrane; up regulation of protein localization in membrane; up regulation of protein localization to membrane; up-regulation of protein localisation in membrane
Parent terms: is a positive regulation of cellular process; is a positive regulation of protein localization; is a regulation of protein localization to membrane
Regulates: positively regulates protein localization to membrane
Child terms with annotated genes: positive regulation of protein localization to plasma membrane (1)
Aspect: biological process
Evidence codes: IMP mutant phenotype

Genes annotated directly (1):
- CDC55 (protein phosphatase 2A regulatory subunit CDC55): involved in, IMP PMID:32029270

Further genes annotated to more specific terms (1):
PIK1
